metatropic dysplasia
Homo sapiens, Rat Genome Database disease ontology annotations

A spondyloepimetaphyseal dysplasia characterized by short limbs with limitation and enlargement of joints, usually severe and progressive kyphoscoliosis, severe platyspondyly, and severe metaphyseal enlargement that has material basis in heterozygous mutation in the TRPV4 gene on chromosome 12q24.11.

Identifier: DOID:0111514
Synonyms: metatrophic dysplasia; metatropic dwarfism; metatropic dysplasia 1; metatropic dysplasia type 1
Parent terms: is a autosomal dominant disease; is a spondyloepimetaphyseal dysplasia; is a Dwarfism
Evidence codes: EXP inferred from experiment; IAGP association of genotype and phenotype

Genes annotated directly (1):
- TRPV4 (transient receptor potential cation channel subfamily V member 4): EXP from CTD PMID:20425821; IAGP from ClinVar; IAGP from OMIM; 9 more
